Organism: Danio rerio
Source: Gene Ontology annotations
Aspect: molecular function
Evidence codes: IBA biological aspect of ancestor; IDA direct assay; IEA electronic annotation

Genes annotated directly (5):
- flvcr1: enables, IBA; IEA
- flvcr2a: enables, IBA
- hpxa (hemopexin a): enables, IEA
- slc48a1a (solute carrier family 48 member 1a): enables, IDA PMID:30248094; IEA; IBA
- slc48a1b (solute carrier family 48 member 1b): enables, IDA PMID:30248094; IEA; IBA

Further genes annotated to more specific terms (2):
- abcb6b (ATP binding cassette subfamily B member 6 (LAN blood group) b)
- abcb6a (ATP binding cassette subfamily B member 6 (LAN blood group) a)

GO term: heme transmembrane transporter activity
Enables the transfer of heme from one side of a membrane to the other.
Identifier: GO:0015232
Synonyms: haem transporter activity
Parent terms: is a transmembrane transporter activity
Child terms with annotated genes: ABC-type heme transporter activity (2)
